# SMARCA2 (SWI/SNF related BAF chromatin remodeling complex subunit ATPase 2) (part 2 of 5)

Organism: Homo sapiens
Source: GTRD 20.06
Method: at least one ChIP-seq meta-cluster of the factor in the promoter, -1000 to +100 bp from the transcription start site

Bound genes, continued:
COX7C, COX8A, COXFA4, CP, CPA3, CPA4, CPA5, CPAP, CPB1, CPB2-AS1, CPD, CPE, CPEB2, CPEB3, CPEB4, CPLX2, CPNE1, CPNE2, CPNE4, CPNE5, CPNE7, CPNE8, CPPED1, CPQ, CPSF1,
CPSF3, CPSF4, CPSF4L, CPSF6, CPSF7, CPT1A, CPT2, CPTP, CPVL, CRABP1, CRABP2, CRACD, CRACDL, CRACR2B, CRADD, CRAT, CRBN, CRCP, CREB1, CREB3, CREB3L2, CREB5, CREBBP, CREBRF, CREBZF,
CRELD1, CREM, CRIM1, CRIM1-DT, CRIP1, CRIP2, CRIPT, CRISPLD1, CRK, CRKL, CRLF1, CRLF2, CRLS1, CRNKL1, CROCCP2, CROT, CRPPA, CRTAM, CRTAP, CRTC1, CRTC2, CRTC3, CRY1, CRY2, CRYAB,
CRYBA2, CRYBG1, CRYBG3, CRYGS, CRYL1, CRYM, CRYZ, CRYZL1, CRYZL2P, CRYZL2P-SEC16B, CS, CSAD, CSDE1, CSE1L, CSE1L-DT, CSF1, CSF3R, CSGALNACT1, CSGALNACT2, CSK, CSKMT, CSNK1A1, CSNK1D, CSNK1E, CSNK1G3,
CSNK2A1, CSNK2A2, CSNK2B, CSPG5, CSPP1, CSRNP1, CSRNP2, CSRNP3, CSRP1, CSRP1-AS1, CSRP2, CSTA, CSTB, CSTBP1, CSTF1, CSTF3, CSTF3-DT, CSTPP1, CT66, CT69, CT70, CT75, CTBP1, CTBP1-DT, CTBP2,
CTC1, CTCF, CTCFL, CTDNEP1, CTDP1, CTDP1-DT, CTDSP1, CTDSP2, CTDSPL2, CTF1, CTHRC1, CTIF, CTNNA1, CTNNA1-AS1, CTNNAL1, CTNNB1, CTNNBIP1, CTNNBL1, CTNND1, CTNS, CTPS2, CTR9, CTRL, CTSA, CTSB,
CTSD, CTSH, CTSK, CTSL, CTSO, CTSS, CTSV, CTTN, CTTNBP2, CTU2, CTXN2, CUEDC1, CUL1, CUL2, CUL3, CUL4A, CUL4B, CUL5, CUL7, CUL9, CUTA, CUX1, CUZD1, CWC15, CWC27,
CWF19L2, CWH43, CX3CL1, CXADR, CXCL16, CXCL2, CXCL8, CXorf38, CXorf58, CXXC1, CXXC5, CXXC5-AS1, CYB561, CYB561A3, CYB561D2, CYB5A, CYB5B, CYB5D1, CYB5D2, CYB5R2, CYB5R4, CYBA, CYBC1, CYBRD1, CYC1,
CYFIP1, CYFIP2, CYGB, CYLD, CYP19A1, CYP1A1, CYP1B1, CYP1B1-AS1, CYP20A1, CYP26A1, CYP26B1, CYP27A1, CYP2J2, CYP2W1, CYP46A1, CYP4B1, CYP4V2, CYP51A1, CYP51A1-AS1, CYREN, CYRIA, CYRIB, CYS1, CYSLTR2, CYSTM1,
CYTH1, CYTH2, CYTH3, CYTOR, CYYR1-AS1, CZIB, CZIB-DT, D2HGDH, DAB1, DAB2, DACT1, DAD1, DAG1, DAGLA, DAGLB, DALRD3, DANCR, DAP-DT, DAP3, DAPK1, DAPK3, DARS1-AS1, DAXX, DAZAP1, DAZAP2,
DBF4, DBF4B, DBI, DBIL5P, DBNDD1, DBNDD2, DBP, DBR1, DCAF1, DCAF10, DCAF11, DCAF15, DCAF16, DCAF17, DCAF4, DCAF5, DCAF6, DCAF7, DCAF8, DCAKD, DCBLD1, DCBLD2, DCDC2, DCK, DCLK2,
DCLRE1A, DCLRE1B, DCLRE1C, DCN, DCP1A, DCP2, DCPH1, DCPS, DCTD, DCTN1, DCTN2, DCTN5, DCTN6-DT, DCTPP1, DCUN1D2, DCUN1D4, DCXR, DCXR-DT, DDA1, DDAH1, DDAH2, DDB1, DDB2, DDHD1, DDHD1-DT,
DDHD2, DDI2, DDIT3, DDIT4, DDIT4-AS1, DDR1, DDR2, DDX1, DDX10, DDX11L17, DDX17, DDX18, DDX19A, DDX19A-DT, DDX19B, DDX21, DDX23, DDX25, DDX31, DDX39A, DDX39B, DDX39B-AS1, DDX3X, DDX41, DDX42,
DDX46, DDX47, DDX49, DDX5, DDX50, DDX55, DDX56, DDX59, DDX6, DDX60, DDX60L, DEAF1, DECR2, DEDD, DEF6, DEF8, DEGS1, DEK, DELE1, DELEC1, DENND10, DENND1B, DENND2A, DENND2B, DENND2C,
DENND3, DENND3-AS1, DENND4C, DENND5A, DENND5B, DENND5B-AS1, DENND6A, DENND6A-DT, DENND6B, DENR, DEPDC1, DEPDC1B, DEPDC4, DEPDC5, DEPDC7, DEPP1, DERA, DERL1, DESI2, DET1, DEXI, DGAT1, DGAT2, DGAT2-DT, DGCR2,
DGCR6L, DGCR8, DGKA, DGKD, DGKE, DGKH, DGKQ, DGKZ, DGLUCY, DGUOK, DHCR24, DHCR7, DHCR7-DT, DHDDS, DHFR, DHFR2, DHODH, DHPS, DHRS1, DHRS12, DHRS13, DHRS2, DHRS3, DHRS4, DHRS4-AS1,
DHRS4L1, DHRS4L2, DHRS7, DHTKD1, DHX15, DHX16, DHX29, DHX30, DHX32, DHX33, DHX34, DHX35, DHX38, DHX40, DHX57, DHX58, DHX8, DHX9, DIABLO, DIAPH1, DIAPH3, DICER1, DICER1-AS1, DIDO1, DIMT1,
DIMT1P1, DIP2A, DIP2C, DIPK1A, DIPK1B, DIPK2A, DIRC3, DIS3L2, DISC1, DISP1, DISP3, DIXDC1, DKFZP434A062, DKK1, DKK2, DKK2-AS2, DKK3, DKKL1, DLAT, DLC1, DLD, DLEU2, DLG1, DLG1-AS1, DLG2,
DLG4, DLG5, DLGAP1-AS6, DLGAP3, DLGAP4, DLGAP4-AS1, DLGAP5, DLK2, DLL1, DLL4, DLST, DLX1, DLX2, DLX2-DT, DLX4, DMAC2L, DMAP1, DMC1, DMD, DMGDH, DMKN, DMTF1, DMTF1-AS1, DMTN, DMXL1,
DMXL2, DNA2, DNAAF1, DNAAF10, DNAAF11, DNAAF19, DNAAF3, DNAAF5, DNAAF8, DNAH11, DNAH12, DNAH2, DNAH7, DNAH9, DNAI1, DNAI3, DNAI4, DNAI7, DNAJA1, DNAJA2, DNAJA2-DT, DNAJA3, DNAJB1, DNAJB11, DNAJB12,
DNAJB14, DNAJB2, DNAJB4, DNAJB5, DNAJB5-DT, DNAJB6, DNAJB9, DNAJC1, DNAJC10, DNAJC13, DNAJC14, DNAJC15, DNAJC16, DNAJC18, DNAJC2, DNAJC21, DNAJC25, DNAJC25-GNG10, DNAJC27, DNAJC27-AS1, DNAJC3-DT, DNAJC30, DNAJC4, DNAJC5, DNAJC6,
DNAJC7, DNAJC8, DNAJC9-AS1, DNASE1, DNASE1L1, DNASE1L2, DNER, DNLZ, DNM1, DNM1L, DNM2, DNM3, DNMBP-AS1, DNMT1, DNMT3A, DNMT3B, DNPEP, DNPEP-AS1, DNPH1, DNTTIP1, DNTTIP2, DOCK1, DOCK10, DOCK2, DOCK4,
DOCK6, DOCK7, DOCK7-DT, DOCK8, DOCK9, DOHH, DOK1, DOK4, DOK7, DOLK, DONSON, DOP1A, DPAGT1, DPCD, DPEP1, DPEP2, DPF1, DPH6, DPH6-DT, DPH7, DPM2, DPP10, DPP10-AS1, DPP3, DPP4,
DPP7, DPP8, DPP9, DPY19L1, DPY19L2, DPY19L2P2, DPY19L2P3, DPY19L3, DPY19L4, DPY30, DPYSL2, DPYSL3, DR1, DRAM1, DRAM2, DRAP1, DRC10, DRC2, DRC3, DRC4, DRC5, DRC8, DRC9, DRD3, DRG1,
DRG2, DROSHA, DSC2, DSCC1, DSCR9, DSE, DSEL-AS1, DSP, DSP-AS1, DST, DSTN, DSTYK, DTD1, DTD2, DTL, DTNA, DTNA-AS1, DTNB, DTWD1, DTWD2, DTX3, DTX4, DTYMK, DUBR, DUS1L,
DUS2, DUS3L, DUS4L, DUSP1, DUSP10, DUSP11, DUSP12, DUSP14, DUSP15, DUSP16, DUSP18, DUSP19, DUSP22, DUSP23, DUSP28, DUSP3, DUSP4, DUSP6, DUSP7, DUSP8, DUSP9, DUT, DUT-AS1, DVL1, DVL2,
DVL3, DXO, DYM, DYNC1I2, DYNC1LI2-DT, DYNC2H1, DYNC2I1, DYNC2I2, DYNC2LI1, DYNLL1, DYNLL2-DT, DYNLRB1, DYNLRB2, DYNLT1, DYNLT2, DYNLT4, DYNLT5, DYRK1A, DYRK1B, DYRK2, DYRK3, DYRK3-AS1, DYRK4, DYSF, DZANK1,
DZIP1, DZIP1L, DZIP3, E2F2, E2F3, E2F4, E2F5, E2F7, E2F8, E4F1, EAF1, EAPP, EARS2, EBAG9, EBF1, EBF2, EBF4, ECD, ECE1, ECE2, ECH1, ECHDC1, ECHDC2, ECI1, ECI2,
ECI2-DT, ECM2, ECPAS, ECSCR, ECSIT, ECT2, EDARADD, EDC4, EDEM1, EDRF1, EDRF1-DT, EEA1, EED, EEF1A1, EEF1A1P23, EEF1A1P25, EEF1A2, EEF1B2, EEF1D, EEF1E1, EEF1G, EEF2, EEF2K, EEFSEC, EEIG1,
EEIG2, EEPD1, EFCAB13, EFCAB14, EFCAB7, EFCC1, EFEMP2, EFHC1, EFHD1, EFHD2, EFL1, EFNA1, EFNA2, EFNA3, EFNA4, EFNA4-EFNA3, EFNA5, EFNB3, EFR3B, EFTUD2, EGF, EGFLAM-AS5, EGFR, EGLN2, EGLN3,
EGOT, EGR1, EGR2, EHBP1, EHBP1-AS1, EHBP1L1, EHD1, EHD3, EHD4, EHD4-AS1, EHMT1, EHMT2, EI24, EID1, EIF1, EIF1AD, EIF1B, EIF2A, EIF2AK3-DT, EIF2AK4, EIF2B1, EIF2B2, EIF2B3, EIF2B4, EIF2B5,
EIF2D, EIF2S1, EIF3B, EIF3D, EIF3E, EIF3F, EIF3H, EIF3I, EIF3J, EIF3J-DT, EIF3L, EIF4A1, EIF4A2, EIF4A3, EIF4E, EIF4E2, EIF4EBP2, EIF4ENIF1, EIF4G1, EIF4G2, EIF4H, EIF5, EIF5A, EIF5A2, EIF5B,
EIF6, EIPR1, ELAC1, ELAC2, ELANE, ELAVL1, ELAVL2, ELF1, ELF2, ELF3, ELK4, ELL2, ELL3, ELMO1, ELMO2, ELMO3, ELMOD2, ELMOD3, ELN, ELN-AS1, ELOA, ELOA-AS1, ELOB, ELOVL1, ELOVL2-AS1,
ELOVL5, ELOVL7, ELP1, ELP2, ELP3, ELP4, ELP5, ELSPBP1, EMB, EMBP1, EMC1, EMC1-AS1, EMC2, EMC3, EMC6, EMC7, EMC8, EMC9, EMD, EME1, EME2, EMG1, EMG1-1, EMILIN1, EMILIN2,
EMILIN3, EML1, EML2, EML3, EML6, EMP1, EMP3, EMSY, EMX1, ENAH, ENAM, ENC1, ENDOU, ENDOV, ENGASE, ENKD1, ENKUR, ENO1, ENO1-AS1, ENO2, ENO3, ENOPH1, ENOSF1, ENOX2, ENPEP,
ENPP1, ENPP2, ENPP3, ENSG00000004866, ENSG00000064489, ENSG00000105889, ENSG00000106540, ENSG00000111671, ENSG00000111780, ENSG00000111850, ENSG00000112541, ENSG00000115239, ENSG00000119812, ENSG00000120341, ENSG00000120709, ENSG00000124224, ENSG00000124593, ENSG00000126861, ENSG00000133961, ENSG00000137843, ENSG00000139323, ENSG00000140650, ENSG00000141979, ENSG00000144455, ENSG00000145075,
ENSG00000145391, ENSG00000145979, ENSG00000146147, ENSG00000148362, ENSG00000150526, ENSG00000151067, ENSG00000151327, ENSG00000156273, ENSG00000158169, ENSG00000158747, ENSG00000159216, ENSG00000159239, ENSG00000163602, ENSG00000164053, ENSG00000164616, ENSG00000166848, ENSG00000167774, ENSG00000167807, ENSG00000168852, ENSG00000169084, ENSG00000169093, ENSG00000170919, ENSG00000174840, ENSG00000176124, ENSG00000176700,
ENSG00000176912, ENSG00000177337, ENSG00000177822, ENSG00000178636, ENSG00000178882, ENSG00000179141, ENSG00000180385, ENSG00000181135, ENSG00000181222, ENSG00000181741, ENSG00000182057, ENSG00000182621, ENSG00000184012, ENSG00000184220, ENSG00000184414, ENSG00000185168, ENSG00000185960, ENSG00000186184, ENSG00000186301, ENSG00000186854, ENSG00000188002, ENSG00000188365, ENSG00000196096, ENSG00000196295, ENSG00000196605,
ENSG00000196826, ENSG00000196951, ENSG00000197445, ENSG00000197536, ENSG00000197692, ENSG00000197912, ENSG00000198106, ENSG00000198211, ENSG00000198948, ENSG00000199218, ENSG00000200084, ENSG00000200895, ENSG00000202360, ENSG00000203321, ENSG00000203441, ENSG00000203497, ENSG00000203546, ENSG00000203706, ENSG00000203709, ENSG00000203761, ENSG00000203804, ENSG00000204055, ENSG00000204060, ENSG00000204685, ENSG00000204709,
ENSG00000205105, ENSG00000205464, ENSG00000205534, ENSG00000205622, ENSG00000205794, ENSG00000206120, ENSG00000206417, ENSG00000206828, ENSG00000213026, ENSG00000213045, ENSG00000213160, ENSG00000213228, ENSG00000213888, ENSG00000213904, ENSG00000213946, ENSG00000213999, ENSG00000214111, ENSG00000214145, ENSG00000214900, ENSG00000215067, ENSG00000215154, ENSG00000215237, ENSG00000215440, ENSG00000215447, ENSG00000215464,
ENSG00000215785, ENSG00000215790, ENSG00000215838, ENSG00000215878, ENSG00000215900, ENSG00000215905, ENSG00000216331, ENSG00000216378, ENSG00000216775, ENSG00000217120, ENSG00000217801, ENSG00000218180, ENSG00000218586, ENSG00000218748, ENSG00000218996, ENSG00000219532, ENSG00000220871, ENSG00000221990, ENSG00000223473, ENSG00000223475, ENSG00000223478, ENSG00000223485, ENSG00000223508, ENSG00000223559, ENSG00000223635,
ENSG00000223725, ENSG00000223734, ENSG00000223741, ENSG00000223745, ENSG00000223768, ENSG00000223791, ENSG00000223799, ENSG00000223822, ENSG00000223841, ENSG00000223866, ENSG00000223935, ENSG00000223984, ENSG00000224027, ENSG00000224032, ENSG00000224043, ENSG00000224063, ENSG00000224086, ENSG00000224093, ENSG00000224260, ENSG00000224277, ENSG00000224311, ENSG00000224321, ENSG00000224418, ENSG00000224467, ENSG00000224505,
ENSG00000224579, ENSG00000224616, ENSG00000224666, ENSG00000224680, ENSG00000224727, ENSG00000224888, ENSG00000224897, ENSG00000224933, ENSG00000225078, ENSG00000225098, ENSG00000225138, ENSG00000225194, ENSG00000225205, ENSG00000225216, ENSG00000225264, ENSG00000225293, ENSG00000225302, ENSG00000225398, ENSG00000225407, ENSG00000225446, ENSG00000225511, ENSG00000225513, ENSG00000225675, ENSG00000225727, ENSG00000225742,
ENSG00000225762, ENSG00000225806, ENSG00000225850, ENSG00000225905, ENSG00000225914, ENSG00000225940, ENSG00000225981, ENSG00000226041, ENSG00000226054, ENSG00000226133, ENSG00000226240, ENSG00000226330, ENSG00000226355, ENSG00000226386, ENSG00000226419, ENSG00000226435, ENSG00000226570, ENSG00000226659, ENSG00000226767, ENSG00000226803, ENSG00000226819, ENSG00000226853, ENSG00000226864, ENSG00000226886, ENSG00000226900,
ENSG00000226905, ENSG00000226912, ENSG00000226944, ENSG00000227014, ENSG00000227028, ENSG00000227036, ENSG00000227038, ENSG00000227072, ENSG00000227110, ENSG00000227141, ENSG00000227175, ENSG00000227262, ENSG00000227438, ENSG00000227492, ENSG00000227540, ENSG00000227543, ENSG00000227775, ENSG00000227813, ENSG00000227946, ENSG00000227953, ENSG00000228043, ENSG00000228134, ENSG00000228144, ENSG00000228175, ENSG00000228201,
ENSG00000228225, ENSG00000228236, ENSG00000228242, ENSG00000228265, ENSG00000228274, ENSG00000228288, ENSG00000228293, ENSG00000228318, ENSG00000228322, ENSG00000228323, ENSG00000228350, ENSG00000228393, ENSG00000228459, ENSG00000228485, ENSG00000228506, ENSG00000228624, ENSG00000228643, ENSG00000228667, ENSG00000228709, ENSG00000228721, ENSG00000228750, ENSG00000228782, ENSG00000228791, ENSG00000228801, ENSG00000228860,
ENSG00000228917, ENSG00000229068, ENSG00000229291, ENSG00000229324, ENSG00000229345, ENSG00000229386, ENSG00000229388, ENSG00000229539, ENSG00000229582, ENSG00000229647, ENSG00000229666, ENSG00000229672, ENSG00000229751, ENSG00000229766, ENSG00000229862, ENSG00000229922, ENSG00000229931, ENSG00000229947, ENSG00000230021, ENSG00000230067, ENSG00000230091, ENSG00000230098, ENSG00000230165, ENSG00000230185, ENSG00000230309,
ENSG00000230310, ENSG00000230337, ENSG00000230415, ENSG00000230438, ENSG00000230457, ENSG00000230482, ENSG00000230521, ENSG00000230530, ENSG00000230555, ENSG00000230630, ENSG00000230647, ENSG00000230658, ENSG00000230695, ENSG00000230731, ENSG00000230789, ENSG00000230832, ENSG00000230952, ENSG00000230955, ENSG00000231079, ENSG00000231154, ENSG00000231160, ENSG00000231170, ENSG00000231210, ENSG00000231276, ENSG00000231294,
ENSG00000231304, ENSG00000231369, ENSG00000231441, ENSG00000231584, ENSG00000231747, ENSG00000231770, ENSG00000231808, ENSG00000231856, ENSG00000231909, ENSG00000232065, ENSG00000232098, ENSG00000232104, ENSG00000232115, ENSG00000232298, ENSG00000232352, ENSG00000232422, ENSG00000232504, ENSG00000232809, ENSG00000232848, ENSG00000232909, ENSG00000232912, ENSG00000232994, ENSG00000233033, ENSG00000233058, ENSG00000233098,
ENSG00000233117, ENSG00000233203, ENSG00000233255, ENSG00000233275, ENSG00000233292, ENSG00000233396, ENSG00000233483, ENSG00000233491, ENSG00000233529, ENSG00000233547, ENSG00000233639, ENSG00000233656, ENSG00000233672, ENSG00000233684, ENSG00000233723, ENSG00000233766, ENSG00000233797, ENSG00000233806, ENSG00000233825, ENSG00000233851, ENSG00000233858, ENSG00000233860, ENSG00000233918, ENSG00000233933, ENSG00000233937,
ENSG00000234062, ENSG00000234076, ENSG00000234177, ENSG00000234193, ENSG00000234206, ENSG00000234207, ENSG00000234323, ENSG00000234350, ENSG00000234494, ENSG00000234509, ENSG00000234636, ENSG00000234688, ENSG00000234692, ENSG00000234775, ENSG00000234784, ENSG00000234789, ENSG00000234811, ENSG00000234814, ENSG00000235013, ENSG00000235021, ENSG00000235045, ENSG00000235050, ENSG00000235121, ENSG00000235151, ENSG00000235214,
ENSG00000235237, ENSG00000235298, ENSG00000235354, ENSG00000235408, ENSG00000235420, ENSG00000235501, ENSG00000235695, ENSG00000235910, ENSG00000235911, ENSG00000235924, ENSG00000235994, ENSG00000236008, ENSG00000236017, ENSG00000236021, ENSG00000236056, ENSG00000236153, ENSG00000236200, ENSG00000236269, ENSG00000236318, ENSG00000236514, ENSG00000236519, ENSG00000236591, ENSG00000236643, ENSG00000236677, ENSG00000236751,
ENSG00000236790, ENSG00000236861, ENSG00000237004, ENSG00000237021, ENSG00000237276, ENSG00000237352, ENSG00000237436, ENSG00000237460, ENSG00000237525, ENSG00000237728, ENSG00000237753, ENSG00000237775, ENSG00000237797, ENSG00000237854, ENSG00000237861, ENSG00000237887, ENSG00000237892, ENSG00000237945, ENSG00000237980, ENSG00000238045, ENSG00000238168, ENSG00000238221, ENSG00000238266, ENSG00000238279, ENSG00000238287,
ENSG00000238290, ENSG00000239332, ENSG00000239445, ENSG00000239523, ENSG00000239556, ENSG00000239828, ENSG00000239881, ENSG00000239899, ENSG00000239969, ENSG00000240006, ENSG00000240050, ENSG00000240063, ENSG00000240429, ENSG00000240666, ENSG00000240708, ENSG00000240759, ENSG00000240790, ENSG00000240875, ENSG00000241143, ENSG00000241146, ENSG00000241456, ENSG00000241690, ENSG00000241907, ENSG00000242119, ENSG00000242147,
ENSG00000242242, ENSG00000242337, ENSG00000242759, ENSG00000242791, ENSG00000242797, ENSG00000243243, ENSG00000244036, ENSG00000244167, ENSG00000244286, ENSG00000244300, ENSG00000244513, ENSG00000244619, ENSG00000244627, ENSG00000244879, ENSG00000245059, ENSG00000245112, ENSG00000245281, ENSG00000245322, ENSG00000245552, ENSG00000245750, ENSG00000245904, ENSG00000245958, ENSG00000246250, ENSG00000246263, ENSG00000246323,
ENSG00000246334, ENSG00000246560, ENSG00000246889, ENSG00000247199, ENSG00000247324, ENSG00000247699, ENSG00000247735, ENSG00000248019, ENSG00000248092, ENSG00000248121, ENSG00000248128, ENSG00000248275, ENSG00000248278, ENSG00000248288, ENSG00000248444, ENSG00000248458, ENSG00000248577, ENSG00000248585, ENSG00000248884, ENSG00000248925, ENSG00000248996, ENSG00000249049, ENSG00000249057, ENSG00000249069, ENSG00000249085,
ENSG00000249096, ENSG00000249112, ENSG00000249141, ENSG00000249157, ENSG00000249240, ENSG00000249332, ENSG00000249352, ENSG00000249494, ENSG00000249564, ENSG00000249572, ENSG00000249590, ENSG00000249599, ENSG00000249623, ENSG00000249650, ENSG00000249669, ENSG00000249673, ENSG00000249679, ENSG00000249740, ENSG00000249774, ENSG00000249776, ENSG00000249820, ENSG00000249846, ENSG00000249898, ENSG00000249996, ENSG00000250048,
ENSG00000250061, ENSG00000250068, ENSG00000250174, ENSG00000250222, ENSG00000250229, ENSG00000250257, ENSG00000250299, ENSG00000250400, ENSG00000250600, ENSG00000250602, ENSG00000250622, ENSG00000250629, ENSG00000250634, ENSG00000250645, ENSG00000250692, ENSG00000250727, ENSG00000250762, ENSG00000250770, ENSG00000250771, ENSG00000250816, ENSG00000250910, ENSG00000250938, ENSG00000251015, ENSG00000251131, ENSG00000251161,
ENSG00000251171, ENSG00000251301, ENSG00000251309, ENSG00000251322, ENSG00000251374, ENSG00000251396, ENSG00000251450, ENSG00000251461, ENSG00000251464, ENSG00000251670, ENSG00000251675, ENSG00000251802, ENSG00000251999, ENSG00000252139, ENSG00000252190, ENSG00000252211, ENSG00000252409, ENSG00000252850, ENSG00000253086, ENSG00000253105, ENSG00000253111, ENSG00000253125, ENSG00000253133, ENSG00000253181, ENSG00000253227,
ENSG00000253257, ENSG00000253266, ENSG00000253320, ENSG00000253330, ENSG00000253364, ENSG00000253379, ENSG00000253395, ENSG00000253455, ENSG00000253477, ENSG00000253535, ENSG00000253549, ENSG00000253552, ENSG00000253553, ENSG00000253582, ENSG00000253603, ENSG00000253618, ENSG00000253623, ENSG00000253660, ENSG00000253665, ENSG00000253669, ENSG00000253702, ENSG00000253720, ENSG00000253852, ENSG00000253853, ENSG00000253940,
ENSG00000254027, ENSG00000254131, ENSG00000254192, ENSG00000254310, ENSG00000254314, ENSG00000254333, ENSG00000254348, ENSG00000254456, ENSG00000254536, ENSG00000254552, ENSG00000254610, ENSG00000254635, ENSG00000254638, ENSG00000254670, ENSG00000254678, ENSG00000254692, ENSG00000254732, ENSG00000254762, ENSG00000254779, ENSG00000254854, ENSG00000254860, ENSG00000254979, ENSG00000255045, ENSG00000255050, ENSG00000255073,
ENSG00000255104, ENSG00000255145, ENSG00000255182, ENSG00000255198, ENSG00000255234, ENSG00000255236, ENSG00000255254, ENSG00000255270, ENSG00000255292, ENSG00000255400, ENSG00000255432, ENSG00000255439, ENSG00000255443, ENSG00000255465, ENSG00000255471, ENSG00000255507, ENSG00000255508, ENSG00000255513, ENSG00000255517, ENSG00000255568, ENSG00000255663, ENSG00000255790, ENSG00000255835, ENSG00000255872, ENSG00000255916,
ENSG00000255921, ENSG00000255966, ENSG00000255968, ENSG00000255992, ENSG00000256004, ENSG00000256028, ENSG00000256073, ENSG00000256083, ENSG00000256100, ENSG00000256164, ENSG00000256206, ENSG00000256500, ENSG00000256514, ENSG00000256591, ENSG00000256594, ENSG00000256721, ENSG00000256742, ENSG00000256861, ENSG00000256902, ENSG00000256966, ENSG00000256972, ENSG00000257052, ENSG00000257065, ENSG00000257135, ENSG00000257155,
ENSG00000257252, ENSG00000257303, ENSG00000257327, ENSG00000257341, ENSG00000257433, ENSG00000257489, ENSG00000257545, ENSG00000257622, ENSG00000257649, ENSG00000257657, ENSG00000257718, ENSG00000257725, ENSG00000257777, ENSG00000257800, ENSG00000257839, ENSG00000257896, ENSG00000257935, ENSG00000257953, ENSG00000257956, ENSG00000258017, ENSG00000258048, ENSG00000258082, ENSG00000258086, ENSG00000258101, ENSG00000258111,
ENSG00000258186, ENSG00000258197, ENSG00000258256, ENSG00000258285, ENSG00000258311, ENSG00000258325, ENSG00000258376, ENSG00000258380, ENSG00000258384, ENSG00000258404, ENSG00000258457, ENSG00000258503, ENSG00000258507, ENSG00000258511, ENSG00000258529, ENSG00000258539, ENSG00000258569, ENSG00000258623, ENSG00000258627, ENSG00000258636, ENSG00000258655, ENSG00000258657, ENSG00000258658, ENSG00000258677, ENSG00000258691,
ENSG00000258704, ENSG00000258711, ENSG00000258728, ENSG00000258743, ENSG00000258748, ENSG00000258754, ENSG00000258764, ENSG00000258777, ENSG00000258790, ENSG00000258793, ENSG00000258924, ENSG00000258941, ENSG00000258957, ENSG00000258982, ENSG00000258993, ENSG00000258998, ENSG00000258999, ENSG00000259003, ENSG00000259054, ENSG00000259060, ENSG00000259066, ENSG00000259088, ENSG00000259132, ENSG00000259164, ENSG00000259171,
ENSG00000259235, ENSG00000259239, ENSG00000259251, ENSG00000259269, ENSG00000259275, ENSG00000259279, ENSG00000259300, ENSG00000259346, ENSG00000259347, ENSG00000259348, ENSG00000259353, ENSG00000259354, ENSG00000259370, ENSG00000259424, ENSG00000259475, ENSG00000259477, ENSG00000259521, ENSG00000259522, ENSG00000259577, ENSG00000259595, ENSG00000259685, ENSG00000259687, ENSG00000259699, ENSG00000259712, ENSG00000259784,
ENSG00000259788, ENSG00000259826, ENSG00000259827, ENSG00000259843, ENSG00000259863, ENSG00000259867, ENSG00000259943, ENSG00000259953, ENSG00000260000, ENSG00000260007, ENSG00000260018, ENSG00000260101, ENSG00000260148, ENSG00000260156, ENSG00000260213, ENSG00000260219, ENSG00000260233, ENSG00000260265, ENSG00000260274, ENSG00000260285, ENSG00000260342, ENSG00000260403, ENSG00000260404, ENSG00000260430, ENSG00000260475,
ENSG00000260493, ENSG00000260498, ENSG00000260526, ENSG00000260537, ENSG00000260572, ENSG00000260584, ENSG00000260641, ENSG00000260650, ENSG00000260657, ENSG00000260669, ENSG00000260714, ENSG00000260729, ENSG00000260742, ENSG00000260774, ENSG00000260778, ENSG00000260806, ENSG00000260908, ENSG00000260927, ENSG00000260944, ENSG00000261045, ENSG00000261067, ENSG00000261071, ENSG00000261130, ENSG00000261197, ENSG00000261215,
ENSG00000261220, ENSG00000261226, ENSG00000261242, ENSG00000261416, ENSG00000261420, ENSG00000261423, ENSG00000261431, ENSG00000261485, ENSG00000261487, ENSG00000261553, ENSG00000261574, ENSG00000261575, ENSG00000261595, ENSG00000261691, ENSG00000261717, ENSG00000261832, ENSG00000261884, ENSG00000261886, ENSG00000262000, ENSG00000262001, ENSG00000262099, ENSG00000262304, ENSG00000262352, ENSG00000262481, ENSG00000262560,
ENSG00000262583, ENSG00000262587, ENSG00000262633, ENSG00000262810, ENSG00000262879, ENSG00000263020, ENSG00000263212, ENSG00000263293, ENSG00000263307, ENSG00000263585, ENSG00000263682, ENSG00000263809, ENSG00000263884, ENSG00000263917, ENSG00000263958, ENSG00000263963, ENSG00000264057, ENSG00000264070, ENSG00000264116, ENSG00000264148, ENSG00000264187, ENSG00000264300, ENSG00000264373, ENSG00000264443, ENSG00000264538,
ENSG00000264575, ENSG00000264589, ENSG00000264668, ENSG00000264920, ENSG00000265008, ENSG00000265028, ENSG00000265257, ENSG00000265342, ENSG00000265451, ENSG00000265690, ENSG00000265818, ENSG00000265888, ENSG00000266036, ENSG00000266296, ENSG00000266304, ENSG00000266373, ENSG00000266473, ENSG00000266673, ENSG00000266885, ENSG00000266929, ENSG00000266969, ENSG00000267001, ENSG00000267002, ENSG00000267022, ENSG00000267036,
ENSG00000267047, ENSG00000267059, ENSG00000267084, ENSG00000267110, ENSG00000267121, ENSG00000267140, ENSG00000267144, ENSG00000267168, ENSG00000267174, ENSG00000267261, ENSG00000267268, ENSG00000267278, ENSG00000267280, ENSG00000267282, ENSG00000267299, ENSG00000267314, ENSG00000267322, ENSG00000267325, ENSG00000267334, ENSG00000267340, ENSG00000267375, ENSG00000267416, ENSG00000267422, ENSG00000267475, ENSG00000267477,
ENSG00000267530, ENSG00000267532, ENSG00000267570, ENSG00000267595, ENSG00000267598, ENSG00000267653, ENSG00000267676, ENSG00000267699, ENSG00000267737, ENSG00000267740, ENSG00000267750, ENSG00000267751, ENSG00000267764, ENSG00000267778, ENSG00000267827, ENSG00000267858, ENSG00000267986, ENSG00000268080, ENSG00000268107, ENSG00000268133, ENSG00000268230, ENSG00000268364, ENSG00000268575, ENSG00000268744, ENSG00000268858,
ENSG00000269019, ENSG00000269038, ENSG00000269054, ENSG00000269139, ENSG00000269303, ENSG00000269403, ENSG00000269476, ENSG00000269533, ENSG00000269590, ENSG00000269859, ENSG00000269921, ENSG00000270024, ENSG00000270177, ENSG00000270343, ENSG00000270344, ENSG00000270504, ENSG00000270549, ENSG00000270562, ENSG00000270591, ENSG00000270604, ENSG00000270607, ENSG00000270673, ENSG00000270775, ENSG00000270822, ENSG00000270837,
ENSG00000270866, ENSG00000270976, ENSG00000271040, ENSG00000271099, ENSG00000271119, ENSG00000271200, ENSG00000271335, ENSG00000271361, ENSG00000271380, ENSG00000271576, ENSG00000271714, ENSG00000271727, ENSG00000271741, ENSG00000271779, ENSG00000271784, ENSG00000271849, ENSG00000271853, ENSG00000271855, ENSG00000271857, ENSG00000271888, ENSG00000271938, ENSG00000271991, ENSG00000272081, ENSG00000272086, ENSG00000272104,
ENSG00000272145, ENSG00000272146, ENSG00000272162, ENSG00000272166, ENSG00000272172, ENSG00000272192, ENSG00000272195, ENSG00000272205, ENSG00000272269, ENSG00000272273, ENSG00000272274, ENSG00000272277, ENSG00000272384, ENSG00000272410, ENSG00000272438, ENSG00000272446, ENSG00000272455, ENSG00000272459, ENSG00000272476, ENSG00000272502, ENSG00000272523, ENSG00000272524, ENSG00000272525, ENSG00000272562, ENSG00000272617,
ENSG00000272662, ENSG00000272663, ENSG00000272677, ENSG00000272679, ENSG00000272693, ENSG00000272721, ENSG00000272734, ENSG00000272752, ENSG00000272762, ENSG00000272772, ENSG00000272822, ENSG00000272853, ENSG00000272869, ENSG00000272888, ENSG00000272894, ENSG00000272896, ENSG00000272916, ENSG00000272921, ENSG00000272931, ENSG00000272933, ENSG00000272969, ENSG00000272980, ENSG00000272994, ENSG00000273004, ENSG00000273015
